Organism: Gallus gallus
Source: Gene Ontology annotations
Aspect: cellular component
Evidence codes: IBA biological aspect of ancestor; IEA electronic annotation

Genes annotated directly (4):
- ARL6IP1 (ADP ribosylation factor like GTPase 6 interacting protein 1): part of, IEA
- SEC61A1: part of, IBA; IEA
- SEC61A2: part of, IBA
- SEC61B: part of, IEA

GO term: Sec61 translocon complex
A translocon complex that contains a core heterotrimer of conserved alpha, beta and gamma subunits, and may contain additional proteins (translocon-associated proteins or TRAPs); in budding yeast the core proteins are Sec61p, Sbh1p, and Sss1p. The Sec61 translocon complex functions in cotranslational and posttranslational translocation events.
Identifier: GO:0005784
Parent terms: is a translocon complex
